Cell type: Ductal cell, Liver
Species: Mus musculus
Database: CellMarker 2.0
Cell Ontology: CL:0002079
Papers: Oncogenic driver genes and tumor microenvironment determine the type of liver cancer. Cell death & disease 2020 (PMID 32366840)
Tissue: Liver
Condition: normal

Marker genes (1):
- cytokeratin (CK) 19: experiment (PMID 32366840)
